membrane stack
Homo sapiens, Harmonizome dataset COMPARTMENTS Text-mining Protein Localization Evidence Scores

A configuration of endoplasmic reticulum (ER) found in Purkinje cells in the cerebellum and in axons in the lateral vestibular nucleus, consisting of parallel and interconnecting tubules whose outer surfaces are covered by particles or ringlike structures. (Gene Ontology, GO_1990007)

Set type: cellular component
Association: protein-cellular component associations from automated text-mining of biomedical literature
Measurement: association by text-mining

Genes (25):
CLSTN1, TFDP3, TARS1, PNPLA6, RHO, LBR, GJA8, SGSH, BTC, FGFR4, COA8, MBP, MAOB, LYZ, EMD, FMN1, NRAS, P4HB, CYP2B6, ALB, LMNA, KRAS, CALR, ATP12A, ATP4A
